Organism: Mus musculus
Source: Alliance of Genome Resources disease annotations
Evidence codes: IEA electronic annotation

Associated genes (10):
- Pgm3 (phosphoglucomutase 3): implicated via orthology, IEA based on PGM3 (Hsa)
- Tymp (thymidine phosphorylase): marker via orthology, IEA based on TYMP (Hsa)
- Tert (telomerase reverse transcriptase): marker via orthology, IEA based on TERT (Hsa)
- Bax (BCL2-associated X protein): marker via orthology, IEA based on BAX (Hsa)
- Nme1 (NME/NM23 nucleoside diphosphate kinase 1): implicated via orthology, IEA based on NME1 (Hsa)
- Pgm1 (phosphoglucomutase 1): implicated via orthology, IEA based on PGM1 (Hsa)
- H19 (H19, imprinted maternally expressed transcript): implicated via orthology, IEA based on H19 (Hsa)
- Wnt2b (wingless-type MMTV integration siteWNT): marker via orthology, IEA based on WNT2B (Hsa)
- Nme2 (NME/NM23 nucleoside diphosphate kinase 2): implicated via orthology, IEA based on NME2 (Hsa)
- Ctnnb1 (catenin beta 1): marker via orthology, IEA based on CTNNB1 (Hsa)

Further genes annotated to more specific terms (6):
Foxo3, Pitx2, Smad2, Smarcb1, Gpc3, Kras

Disease: teratoma
A germ cell and embryonal cancer that is an encapsulated tumor with tissue or organ components resembling normal derivatives of all three germ layers.
Identifier: DOID:3307
Synonyms: dysembryoma; dysembryomas; teratoid tumor; teratoid tumors; teratomas
Parent terms: is a germ cell and embryonal cancer
Child terms with annotated genes: atypical teratoid rhabdoid tumor (2); mature teratoma (4)
